Organism: Saccharomyces cerevisiae S288C
Source: Gene Ontology annotations
Aspect: cellular component
Evidence codes: IBA biological aspect of ancestor; IDA direct assay; ISS sequence or structural similarity

Genes annotated directly (13):
- BUB1 (protein kinase BUB1): part of, ISS
- CHL4 (Chl4p): part of, IDA PMID:12589047
- DSN1 (MIND complex subunit DSN1): part of, IDA PMID:32997987
- IML3 (Iml3p): part of, IDA PMID:12589047
- KRE28 (Kre28p): part of, IDA PMID:32997987; IDA PMID:35042402
- MTW1 (MIND complex subunit MTW1): part of, IDA PMID:32997987
- NDC80 (kinetochore-associated Ndc80 complex subunit NDC80): part of, IDA PMID:32997987
- NNF1 (MIND complex subunit NNF1): part of, IDA PMID:32997987
- NSL1 (MIND complex subunit NSL1): part of, IDA PMID:32997987
- NUF2 (kinetochore-associated Ndc80 complex subunit NUF2): part of, IDA PMID:32997987
- SPC105 (kinetochore-microtubule binding complex subunit SPC105): part of, IDA PMID:32997987; IDA PMID:35042402; IBA
- SPC24 (kinetochore-associated Ndc80 complex subunit SPC24): part of, IDA PMID:32997987
- SPC25 (kinetochore-associated Ndc80 complex subunit SPC25): part of, IDA PMID:32997987

Further genes annotated to more specific terms (10):
SPC19, DAD4, DAD2, DAD1, SPC34, DAD3, ASK1, HSK3, DUO1, DAM1

GO term: outer kinetochore
The region of a kinetochore most external to centromeric DNA; this outer region mediates kinetochore-microtubule interactions.
Identifier: GO:0000940
Synonyms: condensed chromosome outer kinetochore; condensed nuclear chromosome outer kinetochore; outer kinetochore of condensed chromosome; outer kinetochore of condensed nuclear chromosome
Parent terms: is a protein-containing complex; part of kinetochore
Child terms with annotated genes: MIS12/MIND type complex (4); Ndc80 complex (4); DASH complex (10); Knl1/Spc105 complex (2)
